GO term: alpha,alpha-trehalase activity
Species: Candida albicans SC5314
Database: Gene Ontology annotations
Description: Catalysis of the reaction: alpha,alpha-trehalose + H2O = 2 D-glucose.
Identifier: GO:0004555
Parent terms: is a trehalase activity
Aspect: molecular function
Evidence codes: IBA biological aspect of ancestor; IDA direct assay; IEA electronic annotation; IMP mutant phenotype; ISS sequence or structural similarity

Genes annotated directly (2):
- ATC1 (alpha,alpha-trehalase): enables, IMP PMID:15252058; IDA PMID:15252058; IDA PMID:19336219; ISS PMID:15252058; 1 more
- NTH1 (alpha,alpha-trehalase NTH1): enables, IDA PMID:19336219; IEA; IBA
